Organism: Homo sapiens
Source: Human Phenotype Ontology gene annotations

Genes with this phenotype in their diseases (1):
- CA2 (carbonic anhydrase 2): Osteopetrosis with renal tubular acidosis (ORPHA:2785, occasional)

Phenotype: Prominent floating ribs
Identifier: HP:0006641
Parent terms: is a Abnormal rib morphology
